Organism: Homo sapiens
Source: Enrichr library ENCODE and ChEA Consensus TFs from ChIP-X
Set type: target genes near binding peaks of a transcription factor in ChIP experiments

Genes (273):
RNU12, IL11RA, MIR3188, FDX2, ZACN, MRPL53, HILPDA, TEPSIN, POLG2, TFAP4, NPM3, LOC440028, SRA1, AMDHD2, ZNF205, NOP2, ADM5, SKIL, ZNF146, NMB, UFSP1, H2AC21, KRABD5, KMT2E, IRF9,
RNU11, MTERF4, ZFP3, DENND4A, CPT1C, TOB2, ECI1, NAT10, PRR7, PTK6, LINC03042, TAS1R3, FAM131A, ADRM1, ZNF34, UBC, ARL6IP1, ULK3, CYBA, PSMB10, DHRS11, MIR150, JMJD8, MRPS28, PHF1,
CD68, PCBD2, C18orf32, MIR663A, METTL21A, SLC25A10, PPP1R9B, TRIM41, ANKRD17, CALM1, CAPN15, GRAMD2A, AKAP8, SCAMP3, SELENOH, ARHGEF1, CCDC97, NDUFAF4, RPLP0, NAPRT, PNMA1, BBC3, ARFGAP3, EDEM1, C12orf57,
CDH24, ZNF784, PLA2G4C, MIR4647, WDR74, CCDC138, EPN1, NFKBIA, RRP7BP, MIR3687-1, ZNF565, PPAN, CDK11B, SLC9A1, REL, ZNF276, IRF7, CDK11A, TAB1, MIR1539, VPS28, RNU4ATAC, NAT14, H2BC5, HBQ1,
SUPT4H1, MOV10, NDUFS7, PHPT1, DNAJB14, SNRPA1, ALCAM, DPY19L4, MIR3175, ZC3H12C, TMEM223, PRRT2, PMF1, ANKFY1, NRAS, DYRK1B, RAD23A, MBNL1, LOC155060, TMEM230, TRAPPC12, VPS9D1, SNORA70, VEZF1, MIRLET7I,
MIR200C, AP4E1, TSSK6, H1-4, NFKB2, BIRC3, WBP1L, SCRIB, SNORD4B, RIT1, MLEC, KIFC3, ALDH3A1, PPAN-P2RY11, FBXW9, TTLL3, SUMF2, SACK1E, RBM4, GSK3B, UBB, NCBP2, SERINC4, PIP4K2B, CNP,
SNAPC5, CYRIB, SNORA10, H1-3, SYNRG, NDUFA13, DRC8, HYPK, TTI2, ADNP, SKIC8, PIGV, POFUT4, ZNF581, NDUFB10, JUND, PMF1-BGLAP, UPF2, SCO2, ZNHIT2, MSH4, ROGDI, STAT6, MALAT1, SYCE2,
CUEDC1, IER3, INPP5E, SNORD35A, NR1D2, PABPC1L, LINC00273, PTMA, PRKRIP1, SNORA67, PYCARD, PRPF3, H2BC21, HEXIM1, POMT1, NUMBL, CEMP1, HIRA, LENG9, PGAM2, MRPL40, NOP14-AS1, POLDIP3, BMS1, PSMG1,
LOC148413, PFN1, NME3, AMIGO3, CD79A, EIF4EBP3, C6orf62, MTFR2, B3GALT4, KLC2, PLPP5, ABCA7, AMH, CHMP2A, NEK8, WDR83OS, MIR3178, PEX39, RGL2, EIF2S3, EHBP1L1, BHLHE40, RPS7, TLCD1, CDC73,
LINC00235, NDUFAF8, H2AC20, ENO3, INPP5K, CYREN, NANOS1, LOC100129034, MARCKS, TM7SF2, NOLC1, ZNRF1, NEU3, CCNL2, ACTB, H1-2, SPRN, TUBGCP6, RPS6, TBL1X, MIR3648-1, KAT6A, STRADA, ZNF8, LOC646862,
SP3, MIR4638, PPP1R37, MAZ, ISG20, USE1, SIX5, POLB, GABARAP, LINC01465, MIR4321, STAT1, C5orf24, DVL2, ZNF513, SLC35A2, TSPAN31, TMED1, PYGM, LAMP1, EEF1A1, GPN2, GPX4

Gene list: BCL3_ENCODE
